GO term: triglyceride mobilization
Species: Gallus gallus
Database: Gene Ontology annotations
Description: The release of triglycerides, any triester of glycerol, from storage within cells or tissues, making them available for metabolism.
Identifier: GO:0006642
Synonyms: triacylglycerol mobilization
Parent terms: is a triglyceride metabolic process
Aspect: biological process
Evidence codes: IBA biological aspect of ancestor; IEA electronic annotation

Genes annotated directly (2):
- APOB (apolipoprotein B): involved in, IBA
- SIRT1 (sirtuin 1): involved in, IEA
